UBXN2A (Homo sapiens): relations recorded in curated interaction databases

UBXN2A interacts with ASPSCR1 (IntAct/BioGRID) [PMID 26389662, 28514442, 33961781]; DBI (IntAct/BioGRID) [PMID 21900206]; DYDC2 (IntAct/BioGRID) [PMID 32296183]; FAF1 (BioGRID) [PMID 28443643]; HSPA9 (BioGRID) [PMID 26634371]; LACTB (BioGRID) [PMID 26389662]; LIMA1 (IntAct/BioGRID) [PMID 26496610]; MYH11 (IntAct/BioGRID) [PMID 26496610]; MYL11 (BioGRID) [PMID 26389662]; NSFL1C (BioGRID) [PMID 26389662, 33961781]; PHAX (IntAct/BioGRID) [PMID 21900206]; PPP1CA (BioGRID) [PMID 26389662]; PPP1CB (IntAct/BioGRID) [PMID 26389662, 26496610]; PPP1CC (BioGRID) [PMID 30344098]; PPP1R11 (IntAct/BioGRID) [PMID 26389662, 28514442, 30344098, 33961781]; PPP1R7 (IntAct/BioGRID) [PMID 26389662, 28514442, 30344098, 33961781]; RIGI (BioGRID) [PMID 32513696]; STUB1 (BioGRID) [PMID 30107089]; TRIM25 (BioGRID) [PMID 29117863]; UBXN10 (BioGRID) [PMID 26389662]; UBXN6 (IntAct/BioGRID) [PMID 26186194, 28514442, 32296183, 33961781]; VCP (IntAct/BioGRID) [PMID 18775313, 21900206, 23443559, 26389662, 27762274, 28514442 and 8 more]; VCPIP1 (IntAct/BioGRID) [PMID 19615732, 26389662].
UBXN2A is in a complex with VCP (IntAct) [PMID 14681455, 28819009, 33058883, 36825201, 37264685].